Organism: Homo sapiens
Source: ChEA3, Enrichr query co-occurrence library
Content: the 300 genes that most often appear with the factor in gene lists submitted for enrichment analysis

Co-occurring genes (299):
EGR1 EGR2 EGR3 FOS NOL3 FOSB NR4A1 JUNB NR4A3 DUSP12 ATF3 NPAS4 CACNA1A DUSP5 NR4A2 DUSP6 BHLHE40 JUN VGF FOSL2 BTG2 NPTX2 IER2 CDKN1A PTGS2
CSRNP1 CCN1 MAFF GADD45G KLF4 GADD45B TRIB1 FOSL1 RGS2 DUSP4 BDNF IER3 KLF10 NPPC KLF2 LPAR1 PCDH8 PLK2 PGAP3 ARL4D CXCL10 SGK1 DUSP2 GEM LGALSL
ERRFI1 GDF15 NFIL3 RGS4 PHLDA1 NPTX1 VSIG2 PLPPR3 PPP1R15A MRTFA RGS16 IRS2 SERPINB8 INHBA HOMER1 DDIT4 TAC1 ZFP36 PTP4A3 HBEGF TAMALIN CHD6 HOOK2 DUSP14 MYC
CCN2 KCNF1 SOCS3 RASD1 POLR2D IER5 CDH22 POU3F1 SERTAD1 PMAIP1 PENK GADD45A LOXL2 ID4 KCNH4 RPRML HIC1 ITPKA CEBPB EDN1 LHFPL3 RRAD SPRY2 LHX2 PLK3
SOX9 NCOA3 SLC30A3 GPR3 TINAGL1 SMIM29 HRK JUND CX3CL1 PCSK1 DLEC1 CXCR4 CCND2 DLX2 CACNA2D3 RND3 GAD1 CCK DLGAP3 TESC INSM1 KLF6 S100G HSPB1 CDK5R2
PPP1R1B ADAMTS1 MAFB CAMK2N1 FOXG1 SCG2 ETV5 SIK1 NFKBIZ CXXC1 ADRA2C NEFH IL6 MSX1 ADM CSTB CADPS2 PAEP CPAMD8 TNFAIP3 KDM6B DLX1 SSTR2 BMP2 DDN
BCL6 ID3 NFKBIA KCNH3 TNFRSF12A OLFM1 NRN1 ANKRD33B CAMK2B SPHK1 VEGFA THBS1 RASL11B NR1D1 KLF5 COLEC11 LIF SLC2A1 CHGB CRH TIPARP CCL2 ADGRB2 NAB2 OSER1
ICAM1 BCL11A FOXC1 SERPINE1 HOOK1 DNAJB5 ICAM5 PXDN GNG4 NPAS2 APOLD1 IRF8 TRAF3 CITED2 SLC6A2 SPRY4 ONECUT2 KLF9 CNTN1 CALB2 ADGRB1 GRM4 ADRA2A HS3ST2 TMEM158
PTPRN HRH3 FZD9 PRMT8 DDIT3 ADCYAP1 CRMP1 GTPBP4 ENC1 ATP2B4 CCKBR BCL11B EPHA2 FST ZIC2 CEBPD LONP1 INA EFNA2 AREG CYP26B1 PTHLH ANK1 ACTA1 GATD3
RARA ID1 NRIP3 SMAD7 NPY KCNB1 GPR88 CBLN1 CA4 KCNJ4 FJX1 GC MIDN HHAT DHX8 HES5 ARID5A NR5A1 MT2A UNC5A IER5L SDC4 CDH19 TBR1 DUSP8
PHLDA2 CACNA1G CPLX2 CARTPT CELSR1 HIVEP2 NEFM PMEPA1 IRF7 DLGAP2 FOXQ1 PCDH1 SYNPO GPRIN1 CHRM4 EBF1 CEBPA SEZ6 WNT4 KCNMA1 NGEF CBLN4 IGSF21 PLAUR AURKB
RASD2 TSC22D3 RGCC SLC8A2 PKN1 EFNB2 HMOX1 STAC2 PIM3 SLC12A5 SCRT1 DUSP10 PDYN CPEB1 DLK1 PRKCB VSTM2L MN1 SMPD3 TRIM9 WNT10A PCSK2 SYT13 DCLK1

Transcription factor: EGR4 (early growth response 4)
